Organism: Danio rerio
Source: Gene Ontology annotations
Aspect: cellular component
Evidence codes: IBA biological aspect of ancestor; IEA electronic annotation; ISS sequence or structural similarity

Genes annotated directly (3):
- naa30: part of, IBA; IEA
- naa35: part of, IEA; ISS; IBA
- naa38: part of, IEA; ISS

GO term: NatC complex
A conserved complex that catalyzes the transfer of an acetyl group to the N-terminal residue of a protein acceptor molecule that has a Met-Ile, Met-Leu, Met-Trp, or Met-Phe N-terminus. In Saccharomyces the complex includes Mak3p, Mak10p, and Mak31p.
Identifier: GO:0031417
Synonyms: N-terminal acetyltransferase C complex
Parent terms: is a N-terminal protein acetyltransferase complex
